Organism: Homo sapiens
Source: HGNC gene groups

Members (16):
- DNAH8 (dynein axonemal heavy chain 8)
- DYNLL1 (dynein light chain LC8-type 1)
- DNAH11 (dynein axonemal heavy chain 11)
- DYNLL2 (dynein light chain LC8-type 2)
- DNAH17 (dynein axonemal heavy chain 17)
- DNAI1 (dynein axonemal intermediate chain 1)
- DNAL1 (dynein axonemal light chain 1)
- DYNLT1 (dynein light chain Tctex-type 1)
- DNAH5 (dynein axonemal heavy chain 5)
- NME8 (NME/NM23 family member 8)
- DNAL4 (dynein axonemal light chain 4)
- DYNLT2 (dynein light chain Tctex-type 2)
- DNAI2 (dynein axonemal intermediate chain 2)
- DNAH9 (dynein axonemal heavy chain 9)
- DYNLRB1 (dynein light chain roadblock-type 1)
- DYNLRB2 (dynein light chain roadblock-type 2)

Gene group: Dyneins, axonemal outer arm complex subunits
References: PMID:28765157, PMID:35006274.
Identifier: HGNC group 2031
Parent terms: subgroup of Dyneins, axonemal (DNA)
